2,4-Dinitrofluorobenzene
Homo sapiens, DSigDB

Evidence: PubChem bioassay activity

Targets (4):
- NFE2L2 (NFE2 like bZIP transcription factor 2): Potency 42.1632 uM
- AHR (aryl hydrocarbon receptor): AhR Potency (uM) 27.5561 uM
- ALDH1A1 (aldehyde dehydrogenase 1 family member A1): Potency 19.9526 uM
- AR (androgen receptor): Potency 69.2179 uM
